# regulation of establishment or maintenance of cell polarity regulating cell shape

Organism: Candida parapsilosis CDC317
Source: Gene Ontology annotations
Aspect: biological process
Evidence codes: IEA electronic annotation

Any process that modulates the frequency, rate or extent of establishment or maintenance of cell polarity regulating cell shape.

Genes annotated directly (2):
- PKC1 (protein kinase C): acts upstream of or within, IEA
- RHO1 (Rho family GTPase): acts upstream of or within, IEA

Further genes annotated to more specific terms (7):
MOB2, CBK1, CAS4, CPAR2_108840, CST20, CKA1, SOG2

Identifier: GO:2000769
Parent terms: is a regulation of cell shape; is a regulation of establishment or maintenance of cell polarity
Regulates: regulates establishment or maintenance of cell polarity regulating cell shape
Child terms with annotated genes: regulation of establishment or maintenance of bipolar cell polarity regulating cell shape (7); positive regulation of establishment or maintenance of cell polarity regulating cell shape (4)
